Organism: Mus musculus
Source: miEAA, GO Annotations indirect mature

microRNAs (1):
- mmu-miR-181a-5p

microRNA set: glucoside transmembrane transporter activity (GO:0042947)
